Organism: Homo sapiens
Source: miEAA, GO Annotations indirect mature

microRNAs (18):
- hsa-miR-493-3p
- hsa-miR-4434
- hsa-miR-5703
- hsa-miR-3974
- hsa-miR-335-5p
- hsa-miR-644a
- hsa-miR-370-5p
- hsa-miR-6867-5p
- hsa-miR-1193
- hsa-miR-6770-5p
- hsa-miR-4516
- hsa-miR-574-5p
- hsa-miR-3650
- hsa-miR-147a
- hsa-miR-382-3p
- hsa-miR-3911
- hsa-miR-4531
- hsa-miR-7847-3p

microRNA set: axon hillock (GO:0043203)
